Relations of Homo sapiens AP4B1 in MSigDB transcription factor motif sets, through Pathway Commons

AP4B1 has its expression controlled by HNF1A; LEF1.